Compound: VALETHAMATE
Species: Homo sapiens
Database: Probes & Drugs

Targets (7):
- CHRM4 (cholinergic receptor muscarinic 4): cellular pActivity 8.01
- SIGMAR1 (sigma receptor chaperone 1): cellular pActivity 6.51
- CHRM5 (cholinergic receptor muscarinic 5): cellular pActivity 7.54
- CYP2D6 (cytochrome P450 family 2 subfamily D member 6 (gene/pseudogene)): cellular pActivity 6.61
- CHRM3 (cholinergic receptor muscarinic 3): cellular pActivity 7.92
- CHRM1 (cholinergic receptor muscarinic 1): cellular pActivity 8.24
- CHRM2 (cholinergic receptor muscarinic 2): cellular pActivity 7.49
